GO term: negative regulation of amacrine cell differentiation
Species: Sus scrofa
Database: Gene Ontology annotations
Description: Any process that stops, prevents or reduces the frequency, rate or extent of amacrine cell differentiation.
Identifier: GO:1902870
Synonyms: down regulation of amacrine cell differentiation; down regulation of amacrine neuron differentiation; down-regulation of amacrine cell differentiation; down-regulation of amacrine neuron differentiation; downregulation of amacrine cell differentiation; downregulation of amacrine neuron differentiation
Parent terms: is a negative regulation of neuron differentiation; is a regulation of amacrine cell differentiation
Regulates: negatively regulates amacrine cell differentiation
Aspect: biological process
Evidence codes: IEA electronic annotation

Genes annotated directly (1):
- POU4F2 (POU class 4 homeobox 2): involved in, IEA
